Gene set: PMC5157014-srep39238-s1.xls-Up-regulated miRNA prediction-Unnamed 4
Species: Homo sapiens
Database: Enrichr library Rummagene signatures
Study: PMC5157014
Set type: gene sets mined from supplementary tables of open-access papers
Resource: https://rummagene.com/

Labelled up (283):
ABCA9, ACE2, ACER2, ACP3, ADAMTS17, ALG6, ANKRD35, ANO7, AP1M2, ARC, ARHGEF37, ASCL1, ASTN2, ATCAY, ATP2B2, ATP6V0A2, ATP6V1G2, ATPSCKMT, BCL11B, BSPRY, C2CD4B, CAAP1, CALHM1, CALHM5, CAMK1D,
CAPN15, CASP14, CASR, CC2D1B, CCDC3, CCDC43, CCDC85C, CCR1, CDAN1, CDCP2, CDV3, CEP164, CEP70, CFAP44, CGA, CHD7, CHSY3, CLCA4, CLEC1A, CLEC2L, CLEC5A, CLXN, CNOT8, CNTN2, COG3,
CPAP, CPM, CRHR1, CRNKL1, CSPP1, CYP1B1, CYS1, DAO, DDI1, DDX25, DDX43, DEGS2, DENND11, DET1, DGKE, DIO1, DIP2C, DIRAS1, DMBX1, DNAH12, DRC11, ELAPOR2, ELAVL3, ELF4, ELN,
ELOVL7, EMCN, ENTREP2, EPHA8, ERBB4, F2RL3, F7, FAIM2, FAM53C, FERMT1, FEZF1, FFAR2, FFAR4, FGF13, FGG, FIBIN, FILIP1L, FMR1NB, FOXF2, FOXG1, FOXI2, FOXP2, FUT4, GABRR1, GALNT11,
GBX2, GCSAM, GEMIN8, GFRA3, GIMAP1, GJA4, GJB1, GLYCTK, GPHA2, GPRIN2, GRM1, GSDME, GTF2H2, GTF2H2C, GTF2H2C_2, HAUS5, HAUS6, HCRTR2, HLA-DQA1, HLA-DQA2, HPCA, IBA57, IGFBP5, IL10, IL17A,
IL17RB, IL18R1, IYD, JRK, KCNT1, KCTD19, KIAA0825, KIF20B, KIF6, KLB, KLK14, KLK9, KMO, KRT23, KRT77, KRTAP17-1, KRTAP24-1, KRTAP4-11, KY, LDB2, LHFPL3, LILRA1, LILRA2, LILRA3, LILRA4,
LILRA6, LILRB1, LILRB2, LILRB5, LINC02210-CRHR1, LIPI, LMBR1, LRRN4, LSM5, MAG, MAGOHB, MANSC4, MAP6D1, MAP7D2, MAPK11, MASTL, MB, MC1R, MCIDAS, MCTP2, MGAT5B, MINAR1, MMRN2, MNX1, MPP7,
MS4A2, MTERF4, MTRF1, MUC20, MYBL1, MYOCD, MYOM3, MYT1L, NAALADL1, NAIP, NCAN, NETO1, NOS1AP, NPAS3, NRG4, NRSN2, NSG2, NTM, NUDT14, OLIG2, OPCML, P2RX6, PAG1, PAX8, PBLD,
PCDH20, PCDHA11, PCDHB15, PDZK1IP1, PLD5, PNMA5, PRAP1, PROM2, PRR11, PRSS33, PTHLH, RAB42, RIIAD1, RIMKLB, RIMS2, RNF222, RXFP3, RYBP, SCARA5, SCLT1, SCN3A, SCNN1G, SDK2, SERPINA7, SERPIND1,
SETDB2, SGTB, SIM2, SLAMF6, SLC35D3, SLC4A3, SLC5A6, SLC6A1, SLC6A15, SLC7A14, SLIT1, SLITRK1, SLITRK4, SLITRK6, SNTN, SNX20, SP8, SPIB, ST8SIA2, ST8SIA3, STK33, STMN2, SYS1, SZRD1, TET3,
TFEC, TFF3, THSD7B, TIFA, TMEM178B, TMEM236, TMEM25, TMEM40, TMEM8B, TMTC4, TNFSF14, TP63, TP73, TPD52L3, TPRG1, TRIM50, TRIM67, TRIQK, TRPC7, TTN, TUBB1, UBXN2B, UHMK1, UNC13A, VIPR1,
VSX2, VXN, WDR47, ZBTB46, ZNF286A, ZNF286B, ZNF580, ZNF879
